Gene set: chromium tripicolinate
Species: Homo sapiens
Database: Harmonizome dataset CTD Gene-Chemical Interactions
Link: http://ctdbase.org/detail.go?type=chem&acc=C079689
Set type: chemical
Association: gene-chemical associations by manual literature curation
Measurement: association by literature curation

Genes (9):
ACOX1 AVP BAX CASP3 CAT GSR HBA1 IRS1 PTPN1
